Organism: Rattus norvegicus
Source: miEAA, GO Annotations indirect mature

microRNAs (24):
rno-miR-30e-5p rno-miR-27a-5p rno-miR-34a-5p rno-miR-34a-3p rno-miR-27a-3p rno-miR-214-3p rno-miR-124-3p rno-miR-199a-5p rno-miR-29a-3p rno-miR-378a-3p rno-miR-29b-3p rno-miR-135a-5p rno-miR-208a-3p rno-miR-181c-5p rno-miR-193b-3p rno-miR-99a-5p rno-miR-320-3p rno-miR-344b-1-3p rno-miR-144-3p rno-miR-195-5p rno-miR-494-3p rno-miR-17-5p rno-miR-30a-5p rno-miR-27b-3p

microRNA set: receptor complex (GO:0043235)
